heparan sulfate proteoglycan biosynthetic process
Canis lupus familiaris, Gene Ontology annotations

The chemical reactions and pathways resulting in the formation of heparan sulfate proteoglycans, which consist of a core protein linked to a heparan sulfate glycosaminoglycan. The heparan sulfate chain is composed of the repeating disaccharide unit beta-(1,4)-N-acetyl-D-glucosamine-alpha-(1,4)-hexuronic acid, the former being either sulfated or deacetylated on its amino group as well as sulfated on one of its hydroxyl groups, and the latter being e a mixture of sulfated and nonsulfated D-glucuronic and L-iduronic acids. Heparan sulfate chains are covalently linked to serine/threonine residues (O-linked) of the core protein via a tetrasaccharide linker sequence (xylose-galactose-galactose-glucuronate).

Identifier: GO:0015012
Synonyms: heparan sulfate proteoglycan anabolism; heparan sulfate proteoglycan biosynthesis; heparan sulfate proteoglycan formation; heparan sulfate proteoglycan synthesis; heparan sulphate proteoglycan biosynthesis; heparan sulphate proteoglycan biosynthetic process
Parent terms: is a proteoglycan biosynthetic process; is a heparan sulfate proteoglycan metabolic process; is a protein O-linked glycosylation via xylose
Aspect: biological process
Evidence codes: IBA biological aspect of ancestor; IEA electronic annotation; ISS sequence or structural similarity

Genes annotated directly (7):
- HS2ST1 (heparan sulfate 2-O-sulfotransferase 1): involved in, IBA
- HS6ST1 (heparan sulfate 6-O-sulfotransferase 1): involved in, IBA
- NDST2 (N-deacetylase and N-sulfotransferase 2): involved in, IBA; IEA
- NDST3 (N-deacetylase and N-sulfotransferase 3): involved in, IBA; IEA
- NDST4 (N-deacetylase and N-sulfotransferase 4): involved in, IBA; IEA
- XYLT1 (xylosyltransferase 1): involved in, IBA; IEA; ISS
- XYLT2 (xylosyltransferase 2): involved in, ISS; IBA; IEA

Genes annotated directly: involved in, IEA (13):
- ACCS (1-aminocyclopropane-1-carboxylate synthase homolog (inactive))
- B3GALT6 (beta-1,3-galactosyltransferase 6)
- EXT1 (exostosin glycosyltransferase 1)
- EXTL1 (exostosin like glycosyltransferase 1)
- EXTL3 (exostosin like glycosyltransferase 3)
- GLCE (glucuronic acid epimerase)
- HS3ST1 (heparan sulfate-glucosamine 3-sulfotransferase 1)
- HS3ST2 (heparan sulfate-glucosamine 3-sulfotransferase 2)
- HS3ST3A1 (heparan sulfate-glucosamine 3-sulfotransferase 3A1)
- HS3ST5 (heparan sulfate-glucosamine 3-sulfotransferase 5)
- HS3ST6 (heparan sulfate-glucosamine 3-sulfotransferase 6)
- LOC489516 (heparan sulfate glucosamine 3-O-sulfotransferase 3B1)
- NDST1 (N-deacetylase and N-sulfotransferase 1)
